Organism: Homo sapiens
Source: GenCC gene-disease validity submissions

Genes (1):
- KANK2 (KN motif and ankyrin repeat domains 2): limited (unknown, Labcorp Genetics (formerly Invitae)) PMID:25961457; strong (autosomal recessive, PanelApp Australia) PMID:24671081 PMID:25961457

Disease: nephrotic syndrome 16
Identifier: MONDO:0033280
